Organism: Homo sapiens
Source: Harmonizome dataset DisGeNET Gene-Disease Associations
Set type: disease
Association: gene-disease associations curated from genetic association studies
Measurement: genetic association by data aggregation from genome-wide association and other genetic association studies

Genes (151):
ABCB1, AKT1S1, AMACR, ANGPTL4, ANPEP, APEH, ATG7, ATP5ME, ATP5PD, BCL2, BNIP3, BRAF, BRD2, BSND, CA9, CALCA, CASP3, CCDC6, CCND1, CD44, CD68, CD82, CD9, CDC73, CDH1,
CDH16, CDR2, CLDN7, CLDN8, DCTN6, DERL1, DES, DRD2, EGFR, ENC1, ESR1, EZH1, F9, FGFR1, FGFR2, FH, FLCN, FNIP1, FNIP2, FOLH1, GAS6, GATA3, GPBAR1, H4C1, H4C11,
H4C12, H4C13, H4C14, H4C15, H4C16, H4C2, H4C3, H4C4, H4C5, H4C6, H4C8, H4C9, HCK, HMMR, HOXA9, HYAL4, IFI27, IGF1, IGFBP2, IGFBP3, IGFBP4, IGFBP5, KIT, KLK7, KRAS,
KRT19, KRT20, KRT7, LDHA, LIAT1, LMLN, LMO3, MAL2, MAX, MCM2, MITF, MME, MSMB, MST1, MST1R, MT-CO1, NCAM1, NKX2-1, NR3C1, PAX2, PGK1, POLR2A, POMC, PRKCA, PRKCB,
PRKN, PRL, PRRT2, PSMD9, PTCH1, PTEN, PTGS1, PTGS2, PTHLH, PVALB, RASSF1, RET, REXO1, RIOX2, S100A1, S100B, SAG, SCG3, SDHA, SDHB, SETDB2, SFN, SLC25A5, SLC2A1, SLC2A2,
SLC2A4, SLC5A5, SMUG1, SMYD2, SOX10, SST, SSTR1, TAS2R38, TBC1D9, TERT, TFE3, TFEB, TGFA, TICAM2, TMED7, TMED7-TICAM2, TMPRSS13, TP53, VCAM1, VDR, VEGFA, VHL, VIM, WDHD1, ZFP42,
ZNRD2

Gene set: Hurthle Cell Tumor
Link: https://www.disgenet.org/browser/0/1/0/C0949541
